Gene set: Phagosome
Species: Drosophila melanogaster
Database: FlyEnrichr library KEGG 2019
Set type: genes taking part in a curated pathway

Genes (65):
Vha16-4, VhaM9.7-d, VhaAC39-2, fab1, Tsp, RhoL, Vha55, sw, Act87E, Dhc64C, Vha36-3, Vha16-1, VhaM9.7-b, Sec22, Vha14-1, Vha14-2, Cnx99A, Mtl, Vha16-5, Vha44, CtsL3, CG15719, Vha16-2, Vha68-3, VhaM9.7-a,
SdicB, CG7794, VhaAC39-1, Sdic1, betaTub65B, Syx7, Vha36-1, betaTub56D, Cnx14D, Sdic4, Syx18, Sec61alpha, Nos, SdicA, betaTub60D, Dlic, SdicC, VhaAC45, alphaTub67C, Act88F, VhaM9.7-c, Lamp1, Hrs, Vha26, Sec61beta,
Vha68-1, Calr, Vha68-2, Sdic3, Arp53D, Vha36-2, betaTub97EF, btv, Vha16-3, betaTub85D, CG1924, Act79B, Pi3K59F, Sdic2, Vha13
